H3C6 (Homo sapiens): relations recorded in curated interaction databases (part 2 of 2)

H3C6 interacts with NCBP1 (BioGRID) [PMID 36089195]; NCBP3 (BioGRID) [PMID 34079125, 36089195]; NCOR1 (BioGRID) [PMID 12840002]; NELFB (IntAct/BioGRID) [PMID 29568061, 36089195]; NEPNP (BioGRID) [PMID 26527279]; NFATC2IP (BioGRID) [PMID 36089195]; NFE2L2 (BioGRID) [PMID 31687081]; NFIA (IntAct/BioGRID) [PMID 29568061]; NFIC (IntAct/BioGRID) [PMID 29568061]; NFRKB (BioGRID) [PMID 36089195]; NHP2 (BioGRID) [PMID 36089195]; NIP7 (IntAct/BioGRID) [PMID 29568061]; NIPBL (BioGRID) [PMID 34079125, 36089195]; NKAPD1 (BioGRID) [PMID 36089195]; NKX2-1 (BioGRID) [PMID 36089195]; NMNAT1 (BioGRID) [PMID 36089195]; NOC2L (IntAct) [PMID 16322561]; NOC3L (IntAct/BioGRID) [PMID 29568061]; NOL4 (BioGRID) [PMID 36089195]; NOL6 (IntAct/BioGRID) [PMID 29568061]; NOL7 (BioGRID) [PMID 36089195]; NOP14 (BioGRID) [PMID 36089195]; NOP2 (IntAct/BioGRID) [PMID 29568061, 36089195]; NOP58 (BioGRID) [PMID 36089195]; NPAT (BioGRID) [PMID 36089195].
H3C6 interacts with NPM1 (IntAct/DIP/BioGRID) [PMID 16107701, 18259216, 20080577, 25349213, 26527279, 29568061 and 1 more]; NR1H4 (BioGRID) [PMID 15471871]; NR2C1 (BioGRID) [PMID 36089195]; NR2C2 (BioGRID) [PMID 30463901, 36089195]; NR3C1 (BioGRID) [PMID 27803151]; NSD1 (BioGRID) [PMID 25494638, 26912663, 34079125, 36089195]; NSD2 (IntAct/BioGRID) [PMID 19481544, 25281560, 25494638, 26912663, 34079125, 34271259 and 1 more]; NSD3 (BioGRID) [PMID 25494638, 26912663, 33361816, 34079125, 34271259, 36089195]; NSL1 (BioGRID) [PMID 36089195]; NSMCE1 (BioGRID) [PMID 36089195]; NSRP1 (IntAct/BioGRID) [PMID 26527279, 29568061]; NUDCD2 (IntAct/BioGRID) [PMID 29568061]; NUMA1 (IntAct/BioGRID) [PMID 29568061, 34079125, 36089195]; NUPR1 (BioGRID) [PMID 32780723]; NUSAP1 (IntAct/BioGRID) [PMID 25281560, 29568061, 34079125, 36089195]; NXF1 (BioGRID) [PMID 29395067]; ORC2 (IntAct/BioGRID) [PMID 29568061, 36089195]; ORC4 (BioGRID) [PMID 36089195]; ORC5 (BioGRID) [PMID 36089195]; OTUD4 (BioGRID) [PMID 26527279]; PABPC1 (BioGRID) [PMID 26527279]; PAF1 (BioGRID) [PMID 22451921]; PAK1 (BioGRID) [PMID 12151336]; PALB2 (BioGRID) [PMID 22193777, 32041954]; PARN (BioGRID) [PMID 29395067].
H3C6 interacts with PARP1 (IntAct/DIP/BioGRID) [PMID 20080577, 20504901, 24463511, 28190768, 29568061, 32937373 and 3 more]; PARP10 (BioGRID) [PMID 15674325]; PARP2 (IntAct/BioGRID) [PMID 25281560, 28190768, 28514442, 33961781]; PAX5 (BioGRID) [PMID 31941781]; PAXIP1 (BioGRID) [PMID 17925232]; PBRM1 (IntAct/BioGRID) [PMID 20368734, 25281560, 26527279, 29568061, 34079125, 36089195]; PCGF1 (IntAct/BioGRID) [PMID 25281560, 36089195]; PCGF6 (IntAct/BioGRID) [PMID 29568061, 36089195]; PCM1 (BioGRID) [PMID 26496610]; PCNA (BioGRID) [PMID 26527279, 33029857]; PCNP (BioGRID) [PMID 26527279]; PCYT1A (BioGRID) [PMID 36089195]; PDHA1 (IntAct/BioGRID) [PMID 29128334]; PDS5A (IntAct/BioGRID) [PMID 29568061, 36089195]; PDS5B (IntAct/BioGRID) [PMID 29568061, 36089195]; PELP1 (BioGRID) [PMID 15456770, 20442285, 20448663]; PES1 (IntAct/BioGRID) [PMID 29568061, 36089195]; PEX1 (IntAct) [PMID 32814053]; PFKFB2 (BioGRID) [PMID 26527279]; PFKFB3 (BioGRID) [PMID 26527279]; PHC1 (BioGRID) [PMID 36089195]; PHC3 (BioGRID) [PMID 36089195]; PHF1 (BioGRID) [PMID 21167174, 29846670]; PHF10 (BioGRID) [PMID 26527279]; PHF12 (BioGRID) [PMID 36089195].
H3C6 interacts with PHF14 (BioGRID) [PMID 36089195]; PHF19 (BioGRID) [PMID 23104054]; PHF2 (BioGRID) [PMID 36089195]; PHF20 (IntAct/BioGRID) [PMID 16415788, 22449972, 33097091]; PHF20L1 (IntAct) [PMID 16415788]; PHF3 (IntAct/BioGRID) [PMID 29568061, 36089195]; PHF5A (BioGRID) [PMID 26527279]; PHF8 (IntAct/BioGRID) [PMID 20208542, 20346720, 20421419, 20531378, 20548336, 20622853 and 2 more]; PHIP (IntAct/BioGRID) [PMID 25281560, 31911655, 34079125, 36089195]; PHKG2 (IntAct) [PMID 26496610]; PIAS1 (BioGRID) [PMID 34537242, 36089195]; PIAS2 (BioGRID) [PMID 36089195]; PIAS4 (BioGRID) [PMID 36089195]; PIGK (BioGRID) [PMID 36089195]; PIKFYVE (BioGRID) [PMID 26157143]; PIN4 (BioGRID) [PMID 36089195]; PINX1 (IntAct/BioGRID) [PMID 25281560, 29568061, 36089195]; PITX1 (BioGRID) [PMID 36089195]; PKM (IntAct) [PMID 24606918]; PMF1 (BioGRID) [PMID 36089195]; PMS1 (BioGRID) [PMID 36089195]; POGZ (IntAct/BioGRID) [PMID 29568061, 36089195]; POLA1 (IntAct/BioGRID) [PMID 29568061, 30104407]; POLD2 (IntAct/BioGRID) [PMID 29568061]; POLD3 (IntAct/BioGRID) [PMID 29568061].
H3C6 interacts with POLDIP2 (IntAct/BioGRID) [PMID 29568061]; POLR1E (BioGRID) [PMID 36089195]; POLR1G (IntAct/BioGRID) [PMID 29568061]; POP1 (IntAct/BioGRID) [PMID 29568061]; POU2F1 (BioGRID) [PMID 36089195]; PPIE (IntAct) [PMID 20541251]; PPIL1 (IntAct/BioGRID) [PMID 29568061]; PPIL2 (IntAct/BioGRID) [PMID 29568061]; PPM1B (BioGRID) [PMID 26527279]; PPM1D (BioGRID) [PMID 23828041]; PPM1G (IntAct/BioGRID) [PMID 29568061]; PPP1CA (BioGRID) [PMID 23828041]; PPP1CB (BioGRID) [PMID 23828041]; PQBP1 (IntAct/BioGRID) [PMID 29568061]; PRC1 (IntAct/BioGRID) [PMID 25281560]; PRDM15 (BioGRID) [PMID 36089195]; PRDM16 (BioGRID) [PMID 30462309]; PRDM2 (BioGRID) [PMID 15964548, 36089195]; PRDM6 (BioGRID) [PMID 16537907]; PRELID3A (BioGRID) [PMID 26527279]; PRIM1 (IntAct/BioGRID) [PMID 29568061]; PRKACB (BioGRID) [PMID 34244791]; PRKCA (BioGRID) [PMID 20228790]; PRKCB (IntAct/DIP/BioGRID) [PMID 20228790]; PRKDC (IntAct/DIP/BioGRID) [PMID 20080577, 20504901, 22404984, 24463511, 26527279, 29568061].
H3C6 interacts with PRKN (IntAct) [PMID 32814053]; PRMT1 (BioGRID) [PMID 22451921]; PRMT5 (BioGRID) [PMID 14559996, 15485929, 15670829, 22231400, 26527279, 35046516]; PRMT7 (BioGRID) [PMID 22231400]; PRPF3 (IntAct/BioGRID) [PMID 26527279, 29568061]; PRPF31 (BioGRID) [PMID 26527279, 36089195]; PRPF4 (BioGRID) [PMID 26527279]; PRRC2A (BioGRID) [PMID 26527279]; PSEN1 (IntAct) [PMID 32814053]; PSEN2 (IntAct) [PMID 32814053]; PSIP1 (IntAct/BioGRID) [PMID 9865721, 26912663, 29568061, 34079125]; PSMB3 (IntAct/BioGRID) [PMID 29568061]; PSMD4 (BioGRID) [PMID 26527279]; PTBP2 (BioGRID) [PMID 36089195]; PTCD3 (IntAct/BioGRID) [PMID 29568061]; PTPN6 (BioGRID) [PMID 35938192]; PUM3 (BioGRID) [PMID 36089195]; PUS7 (IntAct/BioGRID) [PMID 29568061]; PWP1 (IntAct/BioGRID) [PMID 29568061]; PWWP2A (BioGRID) [PMID 36089195]; PWWP3B (BioGRID) [PMID 26912663]; PXN (BioGRID) [PMID 34079125]; QSER1 (BioGRID) [PMID 36089195]; RAB11A (BioGRID) [PMID 37232246]; RAB14 (BioGRID) [PMID 36089195].
H3C6 interacts with RAB3B (BioGRID) [PMID 34079125]; RAC1 (BioGRID) [PMID 19961560, 36089195]; RACGAP1 (IntAct/BioGRID) [PMID 29568061, 34079125, 36089195]; RACK1 (BioGRID) [PMID 20410295]; RAD18 (IntAct/BioGRID) [PMID 24981860, 29568061, 36089195]; RAD21 (IntAct/BioGRID) [PMID 26527279, 29568061]; RAD23A (BioGRID) [PMID 36089195]; RAD23B (IntAct/BioGRID) [PMID 25281560, 36089195]; RAD50 (IntAct/BioGRID) [PMID 26527279, 29568061]; RAD51B (IntAct/HPRD) [PMID 14595808]; RAD54B (BioGRID) [PMID 36089195]; RADX (BioGRID) [PMID 36089195]; RAG1 (BioGRID) [PMID 21256161]; RAI1 (BioGRID) [PMID 36089195]; RALBP1 (IntAct/BioGRID) [PMID 31980649]; RALY (BioGRID) [PMID 24981860, 26527279]; RAN (IntAct/BioGRID) [PMID 21179020, 26527279]; RARA (BioGRID) [PMID 16107701, 18259216, 20080577, 25349213, 26527279, 29568061 and 1 more]; RB1 (BioGRID) [PMID 36089195]; RBBP4 (IntAct/DIP/BioGRID) [PMID 11850410, 14718166, 16622419, 16728976, 19410544, 19410545 and 9 more]; RBBP5 (IntAct/BioGRID) [PMID 29568061, 36089195]; RBBP7 (IntAct/DIP/BioGRID) [PMID 16622419, 19410544, 20080577, 25330109, 26527279, 29263092 and 2 more]; RBM10 (BioGRID) [PMID 26527279]; RBM17 (BioGRID) [PMID 26527279]; RBM25 (BioGRID) [PMID 26527279].
H3C6 interacts with RBM28 (IntAct/BioGRID) [PMID 29568061]; RBM34 (IntAct/BioGRID) [PMID 29568061, 34079125, 36089195]; RBMX2 (BioGRID) [PMID 36089195]; RBPJ (BioGRID) [PMID 36089195, 36129980]; RC3H1 (BioGRID) [PMID 30209976]; RCC1 (BioGRID) [PMID 20347844]; RCC2 (IntAct/BioGRID) [PMID 29568061]; RCHY1 (BioGRID) [PMID 34091597]; RCL1 (BioGRID) [PMID 26527279, 36089195]; RCOR1 (IntAct/BioGRID) [PMID 16079794, 17529991]; RECQL (IntAct/BioGRID) [PMID 25281560, 36089195]; RECQL5 (IntAct/BioGRID) [PMID 25281560, 36089195]; REEP5 (BioGRID) [PMID 34079125]; RET (IntAct/BioGRID) [PMID 26496610]; REXO4 (BioGRID) [PMID 34079125, 36089195]; RFC1 (IntAct/BioGRID) [PMID 25281560, 29568061, 34079125, 36089195]; RFC2 (IntAct/BioGRID) [PMID 29568061, 36089195]; RFC3 (IntAct/BioGRID) [PMID 29568061, 36089195]; RFC4 (IntAct/BioGRID) [PMID 29568061, 36089195]; RFC5 (IntAct/BioGRID) [PMID 29568061, 36089195]; RFX5 (IntAct/BioGRID) [PMID 25281560, 29568061, 36089195]; RFXANK (BioGRID) [PMID 36089195]; RFXAP (IntAct/BioGRID) [PMID 29568061]; RIF1 (IntAct/BioGRID) [PMID 29568061, 34079125, 36089195]; RING1 (BioGRID) [PMID 36089195].
H3C6 interacts with RIOK1 (BioGRID) [PMID 21081503]; RIOX2 (BioGRID) [PMID 31165872, 36089195]; RLF (IntAct/BioGRID) [PMID 25281560, 34079125, 36089195]; RNASEH2A (IntAct/BioGRID) [PMID 29568061]; RNASEH2B (IntAct/BioGRID) [PMID 29568061]; RNASEH2C (BioGRID) [PMID 36089195]; RNF11 (IntAct) [PMID 32814053]; RNF138 (BioGRID) [PMID 32451438]; RNF168 (BioGRID) [PMID 36089195]; RNF169 (IntAct/BioGRID) [PMID 25281560, 36089195]; RNF2 (IntAct/BioGRID) [PMID 29568061, 36089195]; RNF220 (BioGRID) [PMID 36089195]; RNF4 (BioGRID) [PMID 29180619]; RPA1 (BioGRID) [PMID 28107649, 34079125, 36089195]; RPA2 (BioGRID) [PMID 28107649, 34079125]; RPL10 (IntAct) [PMID 26496610]; RPL10A (IntAct/BioGRID) [PMID 29568061]; RPL13 (IntAct/BioGRID) [PMID 29568061]; RPL13A (IntAct/BioGRID) [PMID 29568061]; RPL14 (BioGRID) [PMID 26527279]; RPL17 (BioGRID) [PMID 26527279]; RPL19 (IntAct/BioGRID) [PMID 26527279, 29568061]; RPL24 (BioGRID) [PMID 26527279]; RPL26 (BioGRID) [PMID 26527279]; RPL27 (BioGRID) [PMID 26527279].
H3C6 interacts with RPL27A (BioGRID) [PMID 26527279]; RPL29 (IntAct/BioGRID) [PMID 26527279, 29568061]; RPL3 (IntAct/BioGRID) [PMID 29568061]; RPL31 (IntAct/BioGRID) [PMID 26527279, 29568061]; RPL32 (IntAct/BioGRID) [PMID 26527279, 29568061]; RPL35 (BioGRID) [PMID 26527279]; RPL36 (BioGRID) [PMID 26527279]; RPL36A (IntAct/BioGRID) [PMID 29568061]; RPL37A (BioGRID) [PMID 26527279]; RPL39 (IntAct/BioGRID) [PMID 26527279, 29568061]; RPL5 (IntAct/BioGRID) [PMID 29568061]; RPL6 (BioGRID) [PMID 30598506]; RPL7A (BioGRID) [PMID 26527279]; RPL8 (IntAct/BioGRID) [PMID 29568061]; RPN1 (BioGRID) [PMID 34079125]; RPN2 (BioGRID) [PMID 34079125]; RPP30 (IntAct) [PMID 29568061]; RPS10 (BioGRID) [PMID 26527279]; RPS12 (BioGRID) [PMID 26527279]; RPS14 (BioGRID) [PMID 26527279]; RPS17 (BioGRID) [PMID 26527279]; RPS18 (BioGRID) [PMID 26527279]; RPS20 (BioGRID) [PMID 26527279]; RPS21 (BioGRID) [PMID 26527279]; RPS26 (BioGRID) [PMID 26527279].
H3C6 interacts with RPS27A (BioGRID) [PMID 26527279, 33961781]; RPS28 (BioGRID) [PMID 26527279]; RPS6KA3 (IntAct/BioGRID) [PMID 10436156, 31980649]; RPS6KA5 (BioGRID) [PMID 15010469]; RPS7 (BioGRID) [PMID 26527279]; RPS9 (IntAct/BioGRID) [PMID 29568061]; RRBP1 (IntAct/BioGRID) [PMID 29568061]; RREB1 (BioGRID) [PMID 36089195]; RRP12 (IntAct/BioGRID) [PMID 29568061]; RRP15 (BioGRID) [PMID 36089195]; RRP1B (IntAct/BioGRID) [PMID 29568061, 36089195]; RSBN1 (IntAct/BioGRID) [PMID 29568061]; RSBN1L (IntAct/BioGRID) [PMID 29568061]; RSF1 (IntAct/BioGRID) [PMID 25281560, 28855339, 33961781, 34079125, 34786730, 36089195]; RSL1D1 (IntAct/BioGRID) [PMID 29568061]; RTF2 (IntAct/BioGRID) [PMID 29568061]; RUVBL1 (IntAct) [PMID 24463511, 29643506]; RUVBL2 (IntAct) [PMID 24463511, 29643506]; S100A6 (IntAct/BioGRID) [PMID 29568061]; SAMD1 (BioGRID) [PMID 36089195]; SARNP (IntAct/BioGRID) [PMID 29568061, 34079125]; SART1 (BioGRID) [PMID 26527279]; SATB1 (BioGRID) [PMID 36089195]; SBNO1 (BioGRID) [PMID 36089195]; SCAF11 (BioGRID) [PMID 36089195].
H3C6 interacts with SCMH1 (BioGRID) [PMID 36089195]; SCML2 (BioGRID) [PMID 36089195]; SDAD1 (IntAct/BioGRID) [PMID 29568061]; SENP6 (IntAct/BioGRID) [PMID 29568061]; SENP7 (BioGRID) [PMID 36089195]; SERBP1 (BioGRID) [PMID 26527279]; SET (IntAct/BioGRID) [PMID 15100215, 19358706, 29568061]; SETD1A (BioGRID) [PMID 19410543, 23453808, 23870121]; SETD1B (BioGRID) [PMID 17355966, 23870121]; SETD2 (BioGRID) [PMID 16118227, 27528607]; SETD7 (IntAct/BioGRID) [PMID 11779497, 12540855, 15525938, 16415881, 22403242]; SETDB1 (BioGRID/HPRD) [PMID 11252719, 11791185, 21243721, 32451438]; SETX (BioGRID) [PMID 36089195]; SF3A1 (BioGRID) [PMID 26527279]; SF3A2 (BioGRID) [PMID 26527279]; SF3A3 (BioGRID) [PMID 26527279]; SF3B1 (BioGRID) [PMID 26527279, 29764937]; SF3B2 (BioGRID) [PMID 26527279, 29764937]; SF3B3 (BioGRID) [PMID 26527279]; SF3B5 (BioGRID) [PMID 26527279]; SFMBT1 (BioGRID) [PMID 17599839]; SGF29 (IntAct) [PMID 21685874]; SGO1 (BioGRID) [PMID 36089195]; SGO2 (BioGRID) [PMID 36089195]; SH3GLB1 (IntAct) [PMID 32814053].
H3C6 interacts with SHCBP1 (IntAct/BioGRID) [PMID 29568061]; SHLD3 (IntAct) [PMID 29656893]; SHPRH (IntAct/BioGRID) [PMID 25281560, 28400511, 31434570, 34079125, 36089195]; SIN3A (IntAct/BioGRID) [PMID 29568061, 36089195]; SIN3B (BioGRID) [PMID 36089195]; SIRT1 (BioGRID) [PMID 19270680]; SIRT2 (BioGRID) [PMID 19270680, 19801601]; SIRT3 (BioGRID) [PMID 29136592]; SIRT6 (BioGRID) [PMID 34750509]; SIRT7 (BioGRID) [PMID 16618798]; SKIC8 (BioGRID) [PMID 22451921]; SLAIN2 (BioGRID) [PMID 26527279]; SLC16A11 (IntAct) [PMID 28666119]; SLC7A5 (BioGRID) [PMID 26944194]; SLFN11 (BioGRID) [PMID 33536335, 33863777]; SLX9 (BioGRID) [PMID 36089195]; SMARCA1 (IntAct/BioGRID) [PMID 16728976, 29568061, 34079125, 36089195]; SMARCA2 (BioGRID) [PMID 20011120]; SMARCA4 (BioGRID) [PMID 15616580, 20011120, 26527279, 34079125, 36089195]; SMARCA5 (IntAct/BioGRID) [PMID 11691835, 15616580, 23319141, 29568061, 34079125, 36089195]; SMARCAD1 (BioGRID) [PMID 36089195]; SMARCB1 (IntAct/BioGRID) [PMID 31759698, 36089195]; SMARCC1 (BioGRID) [PMID 26527279, 36089195]; SMARCC2 (IntAct/BioGRID) [PMID 26527279, 29568061, 34079125, 36089195]; SMARCD1 (BioGRID) [PMID 26527279].
H3C6 interacts with SMARCE1 (BioGRID) [PMID 26527279, 36089195]; SMC1A (IntAct/BioGRID) [PMID 26527279, 29568061, 36089195]; SMC3 (IntAct/BioGRID) [PMID 26527279, 29568061, 36089195]; SMC6 (IntAct/BioGRID) [PMID 25281560, 36089195]; SMCHD1 (IntAct/BioGRID) [PMID 25281560, 29568061, 34079125, 36089195]; SMU1 (IntAct/BioGRID) [PMID 29568061]; SNAI1 (IntAct/BioGRID) [PMID 20389281]; SNCA (IntAct/BioGRID) [PMID 32814053, 36634849]; SNRNP70 (BioGRID) [PMID 26527279, 29764937]; SNRPA (IntAct/BioGRID) [PMID 29568061]; SNRPA1 (BioGRID) [PMID 26527279]; SNRPC (BioGRID) [PMID 26527279]; SNRPD2 (BioGRID) [PMID 26527279]; SNRPD3 (BioGRID) [PMID 26527279]; SNRPG (IntAct/BioGRID) [PMID 29568061]; SNW1 (IntAct/BioGRID) [PMID 29568061]; SOX9 (BioGRID) [PMID 36089195]; SPAG7 (IntAct/BioGRID) [PMID 29568061]; SPATS2L (IntAct/BioGRID) [PMID 29568061]; SPDL1 (IntAct/BioGRID) [PMID 29568061]; SPEN (BioGRID) [PMID 34079125, 36089195]; SPHK2 (BioGRID) [PMID 19729656]; SPIN1 (BioGRID) [PMID 26527279]; SPINDOC (BioGRID) [PMID 26527279]; SPTAN1 (BioGRID) [PMID 26527279].
H3C6 interacts with SPTBN1 (BioGRID) [PMID 26527279]; SPTY2D1 (BioGRID) [PMID 33961781]; SQSTM1 (BioGRID) [PMID 34079125]; SRBD1 (IntAct/BioGRID) [PMID 25281560, 36089195]; SRCAP (IntAct/BioGRID) [PMID 24463511, 34079125, 36089195]; SRFBP1 (IntAct/BioGRID) [PMID 29568061]; SRP72 (IntAct/BioGRID) [PMID 29568061]; SRPK1 (BioGRID) [PMID 34079125]; SRRM1 (BioGRID) [PMID 36089195]; SRRM2 (BioGRID) [PMID 26527279]; SRSF7 (BioGRID) [PMID 26527279]; SSB (IntAct/BioGRID) [PMID 29568061]; SSBP1 (BioGRID) [PMID 26527279, 36089195]; SSR1 (BioGRID) [PMID 34079125]; SSRP1 (IntAct/BioGRID) [PMID 15616580, 24463511, 26527279, 28514442, 29568061, 33961781 and 1 more]; STAG1 (IntAct/BioGRID) [PMID 29568061, 36089195]; STAG2 (IntAct/BioGRID) [PMID 29568061, 36089195]; STAU1 (IntAct/BioGRID) [PMID 29568061]; STEEP1 (IntAct/BioGRID) [PMID 29568061, 36089195]; STK36 (BioGRID) [PMID 26527279]; STK38 (BioGRID) [PMID 26527279]; STK38L (BioGRID) [PMID 26527279]; SUMO3 (BioGRID) [PMID 36089195]; SUPT16H (IntAct/BioGRID) [PMID 24463511, 26527279, 28514442, 29568061, 33961781, 35320725 and 1 more]; SUPT20H (IntAct/BioGRID) [PMID 29568061].
H3C6 interacts with SUPT5H (BioGRID) [PMID 33961781]; SUPT6H (BioGRID) [PMID 26527279, 33961781]; SURF4 (BioGRID) [PMID 36089195]; SUV39H1 (IntAct/BioGRID/HPRD) [PMID 10949293, 11242053, 16409643, 16449642, 16858404, 33691908 and 1 more]; SUZ12 (IntAct/BioGRID) [PMID 24457600, 24981860, 34079125, 36089195]; SYNE3 (BioGRID) [PMID 34079125]; TADA2B (IntAct/BioGRID) [PMID 29568061]; TAF1 (IntAct/BioGRID) [PMID 14731392, 20393127, 29568061, 34056863, 36089195]; TAF15 (BioGRID) [PMID 8598932]; TAF1A (BioGRID) [PMID 15136563]; TAF1B (BioGRID) [PMID 15136563]; TAF2 (IntAct/BioGRID) [PMID 29568061]; TAF4 (IntAct/BioGRID) [PMID 26527279, 29568061]; TAF5 (IntAct/BioGRID) [PMID 29568061]; TAF6 (IntAct/BioGRID) [PMID 29568061]; TAF6L (IntAct/BioGRID) [PMID 29568061]; TAF9 (IntAct/BioGRID) [PMID 29568061]; TBL1XR1 (BioGRID) [PMID 36089195]; TBP (IntAct/BioGRID) [PMID 29568061]; TCF20 (BioGRID) [PMID 36089195]; TCOF1 (BioGRID) [PMID 26527279]; TDP2 (IntAct/BioGRID) [PMID 29568061]; TEAD1 (BioGRID) [PMID 36089195]; TECR (BioGRID) [PMID 36089195]; TFAP2A (BioGRID) [PMID 36089195].
H3C6 interacts with THAP7 (BioGRID) [PMID 15561719]; THBS1 (IntAct/BioGRID) [PMID 29568061]; THOC3 (BioGRID) [PMID 36089195]; THRAP3 (BioGRID) [PMID 26527279]; THYN1 (BioGRID) [PMID 36089195]; TIMELESS (BioGRID) [PMID 33961781, 36089195]; TLE3 (BioGRID) [PMID 28689657]; TLK1 (IntAct/BioGRID) [PMID 29568061]; TLK2 (BioGRID) [PMID 24981860]; TMA16 (BioGRID) [PMID 36089195]; TMA7 (IntAct/BioGRID) [PMID 29568061]; TMOD3 (BioGRID) [PMID 26527279]; TMPO (IntAct/BioGRID) [PMID 26527279, 29568061, 36089195]; TOMM70 (IntAct) [PMID 36217030]; TONSL (IntAct/BioGRID) [PMID 25281560, 26527279, 28514442, 29568061, 33961781]; TOP1 (IntAct/BioGRID) [PMID 20504901, 29568061, 34079125, 36089195]; TOP2A (BioGRID) [PMID 20504901, 34079125, 36089195]; TOP2B (BioGRID) [PMID 34079125, 36089195]; TOP3B (IntAct/BioGRID) [PMID 24981860]; TOPBP1 (BioGRID) [PMID 36089195]; TP53BP1 (IntAct/BioGRID) [PMID 16415788, 17190600]; TPM1 (IntAct/BioGRID) [PMID 29568061]; TPR (IntAct/BioGRID) [PMID 29568061]; TPX2 (IntAct/BioGRID) [PMID 29568061, 34079125, 36089195]; TRAF4 (BioGRID) [PMID 35895752].
H3C6 interacts with TRIM21 (BioGRID) [PMID 26527279]; TRIM24 (BioGRID) [PMID 21164480, 29021135, 29129908, 32677374, 34079125, 35332266 and 2 more]; TRIM28 (BioGRID) [PMID 20424263, 35969079]; TRIM29 (BioGRID) [PMID 26095369]; TRIM33 (BioGRID) [PMID 22196728, 36098557, 36430693]; TRIM36 (BioGRID) [PMID 34079125]; TRIM67 (BioGRID) [PMID 36215168]; TRIP12 (BioGRID) [PMID 34079125, 36089195]; TRIR (BioGRID) [PMID 36089195]; TRMT6 (BioGRID) [PMID 36089195]; TRMT61A (BioGRID) [PMID 36089195]; TRRAP (IntAct/BioGRID) [PMID 24463511, 29568061, 36089195]; TRUB1 (BioGRID) [PMID 36089195]; TSHZ3 (BioGRID) [PMID 36089195]; TSPYL5 (BioGRID) [PMID 35772497]; TSR1 (IntAct/BioGRID) [PMID 29568061, 36089195]; TSSK6 (BioGRID) [PMID 15870294]; TTR (IntAct) [PMID 32814053]; TUBA1B (BioGRID) [PMID 36089195]; U2SURP (BioGRID) [PMID 26527279]; UBB (IntAct) [PMID 21179020]; UBE2A (BioGRID) [PMID 24981860]; UBE2K (BioGRID) [PMID 32451438]; UBE2M (BioGRID) [PMID 28581483]; UBE2O (BioGRID) [PMID 36089195].
H3C6 interacts with UBN1 (IntAct/BioGRID) [PMID 24981860, 25281560, 29568061]; UBN2 (IntAct/BioGRID) [PMID 24981860, 25281560, 34079125]; UBR4 (IntAct/BioGRID) [PMID 29568061]; UBR7 (IntAct/BioGRID) [PMID 19410544, 25281560, 26527279, 28514442, 29568061, 30923315 and 4 more]; UBTF (BioGRID) [PMID 34079125, 36089195]; UHRF1 (IntAct/BioGRID/HPRD) [PMID 14993289, 17967883, 22064703, 22096602, 25281560, 29506131 and 12 more]; UHRF2 (BioGRID) [PMID 22064703, 28004105, 29506131, 34766381, 36089195]; UIMC1 (IntAct/BioGRID) [PMID 29568061, 36089195]; UNG (IntAct/BioGRID) [PMID 25281560, 36089195]; USP3 (IntAct/BioGRID) [PMID 25281560]; USP38 (BioGRID) [PMID 33240782]; USP39 (IntAct/BioGRID) [PMID 29568061, 36089195]; USP48 (IntAct/BioGRID) [PMID 25281560, 29568061, 33903120, 36089195]; USP7 (BioGRID) [PMID 32884836]; UTP3 (IntAct/BioGRID) [PMID 29568061]; UTP4 (BioGRID) [PMID 36089195]; VEZF1 (BioGRID) [PMID 36089195]; VPS72 (IntAct) [PMID 24463511]; VRK1 (IntAct/BioGRID) [PMID 25281560, 34079125, 36089195]; WAPL (IntAct/BioGRID) [PMID 29568061, 36089195]; WDR12 (BioGRID) [PMID 36089195]; WDR43 (BioGRID) [PMID 36089195]; WDR5 (IntAct/BioGRID) [PMID 15960974, 16600877, 16829959, 16829960, 16946699, 17041588 and 8 more]; WDR55 (IntAct/BioGRID) [PMID 29568061]; WDR70 (BioGRID) [PMID 36089195].
H3C6 interacts with WDR76 (IntAct/BioGRID) [PMID 25281560, 27248496, 31353912, 36089195]; WDR77 (BioGRID) [PMID 26527279]; WFS1 (IntAct) [PMID 32814053]; WIZ (IntAct/BioGRID) [PMID 29568061, 33961781, 34079125, 36089195]; WWC1 (BioGRID) [PMID 16684779]; XPC (IntAct/BioGRID) [PMID 25281560, 28514442, 33961781, 36089195]; XRCC1 (IntAct/BioGRID) [PMID 29568061, 33961781, 34079125]; XRCC5 (IntAct/DIP/BioGRID) [PMID 20080577, 20504901, 24463511, 26527279, 29568061, 34079125 and 1 more]; XRCC6 (IntAct/DIP/BioGRID) [PMID 20080577, 20504901, 21187428, 24463511, 25281560, 26527279 and 4 more]; YBX3 (BioGRID) [PMID 26527279]; YEATS4 (BioGRID) [PMID 29437725]; YPEL5 (BioGRID) [PMID 26527279]; YWHAB (BioGRID) [PMID 16246723, 25330109]; YWHAE (IntAct/BioGRID) [PMID 16246723, 19766566, 25330109]; YWHAG (BioGRID) [PMID 16246723, 25330109]; YWHAZ (IntAct/BioGRID) [PMID 16246723, 18418070, 19766566, 25330109]; YY1 (IntAct/BioGRID) [PMID 29568061, 36089195]; ZBTB10 (IntAct/BioGRID) [PMID 29568061, 36089195]; ZBTB24 (BioGRID) [PMID 32865561, 36089195]; ZBTB9 (BioGRID) [PMID 36089195]; ZC3H18 (BioGRID) [PMID 36089195]; ZC3H4 (IntAct/BioGRID) [PMID 29568061]; ZCCHC9 (BioGRID) [PMID 36089195]; ZDHHC17 (IntAct/BioGRID) [PMID 24705354]; ZEB2 (BioGRID) [PMID 36089195].
H3C6 interacts with ZFP1 (BioGRID) [PMID 36089195]; ZFP82 (BioGRID) [PMID 36089195]; ZFP91 (IntAct/BioGRID) [PMID 29568061, 36089195]; ZFR (IntAct/BioGRID) [PMID 29568061]; ZHX3 (BioGRID) [PMID 36089195]; ZKSCAN4 (IntAct/BioGRID) [PMID 29568061, 36089195]; ZKSCAN8 (IntAct/BioGRID) [PMID 29568061, 36089195]; ZMAT2 (IntAct/BioGRID) [PMID 25281560, 29568061, 34079125]; ZMYM2 (IntAct/BioGRID) [PMID 29568061, 36089195]; ZMYM3 (BioGRID) [PMID 36089195]; ZMYM4 (IntAct/BioGRID) [PMID 29568061, 36089195]; ZMYND11 (BioGRID) [PMID 26655721, 35705031]; ZMYND8 (BioGRID) [PMID 25593309, 26655721]; ZNF12 (BioGRID) [PMID 36089195]; ZNF131 (BioGRID) [PMID 36089195]; ZNF136 (BioGRID) [PMID 36089195]; ZNF146 (IntAct/BioGRID) [PMID 29568061, 36089195]; ZNF148 (BioGRID) [PMID 36089195]; ZNF174 (BioGRID) [PMID 36089195]; ZNF184 (BioGRID) [PMID 36089195]; ZNF226 (BioGRID) [PMID 36089195]; ZNF24 (BioGRID) [PMID 36089195]; ZNF257 (IntAct/BioGRID) [PMID 25281560]; ZNF280C (BioGRID) [PMID 34079125, 36089195]; ZNF280D (BioGRID) [PMID 34079125, 36089195].
H3C6 interacts with ZNF281 (IntAct/BioGRID) [PMID 29568061, 36089195]; ZNF292 (IntAct/BioGRID) [PMID 29568061, 36089195]; ZNF362 (BioGRID) [PMID 36089195]; ZNF384 (BioGRID) [PMID 36089195]; ZNF462 (BioGRID) [PMID 36089195]; ZNF512 (IntAct/BioGRID) [PMID 25281560, 29568061, 34079125, 36089195]; ZNF512B (IntAct/BioGRID) [PMID 25281560, 29568061, 34079125, 36089195]; ZNF521 (BioGRID) [PMID 31941781]; ZNF638 (IntAct/BioGRID) [PMID 29568061]; ZNF644 (IntAct/BioGRID) [PMID 29568061, 33961781, 34079125, 36089195]; ZNF680 (BioGRID) [PMID 36089195]; ZNF691 (IntAct/BioGRID) [PMID 29568061]; ZNF711 (IntAct/BioGRID) [PMID 25281560]; ZNF780A (IntAct/BioGRID) [PMID 29568061, 36089195]; ZNF8 (BioGRID) [PMID 36089195]; ZNF813 (BioGRID) [PMID 36089195]; ZNF830 (IntAct/BioGRID) [PMID 29568061]; ZNF845 (BioGRID) [PMID 36089195]; ZRANB1 (BioGRID) [PMID 35944360]; ZRANB2 (IntAct/BioGRID) [PMID 29568061]; ZSCAN18 (BioGRID) [PMID 36089195]; ZSCAN21 (IntAct/BioGRID) [PMID 29568061, 36089195]; ZSCAN26 (BioGRID) [PMID 36089195].
H3C6 is affected by double-stranded DNA (IntAct) [PMID 14681455, 21812398, 24311584].
H3C6 is in a complex with ACTB (CORUM) [PMID 17620012]; ASF1A (CORUM) [PMID 14718166, 15664198, 22407294]; ASF1B (CORUM) [PMID 14718166, 15664198]; BANF1 (CORUM) [PMID 17620012]; BANF2 (CORUM) [PMID 17620012]; C1QBP (CORUM) [PMID 17620012]; CDAN1 (CORUM) [PMID 22407294]; CHAF1A (CORUM) [PMID 14718166, 15664198]; CHAF1B (CORUM) [PMID 14718166, 15664198]; CHD4 (CORUM) [PMID 17620012]; CHEK2 (CORUM) [PMID 15664198]; CREBBP (CORUM) [PMID 15607978]; DNTT (CORUM) [PMID 12786946]; DNTTIP2 (CORUM) [PMID 12786946]; DPY30 (CORUM) [PMID 17620012]; EMD (CORUM) [PMID 17620012]; H1-1 (CORUM) [PMID 17620012]; H2AC20 (CORUM) [PMID 12786946]; H2AC4 (IntAct) [PMID 14681455, 21812398]; H2AC8 (IntAct) [PMID 14681455, 21812398]; H2AZ1 (IntAct) [PMID 14681455, 24311584]; H2AZ2 (IntAct) [PMID 14681455, 24311584]; H2BC11 (IntAct) [PMID 14681455, 21812398, 24311584]; H2BC21 (CORUM) [PMID 12786946]; H4C1 (IntAct/CORUM) [PMID 12786946, 14681455, 14718166, 15607978, 21812398, 22407294 and 2 more].
H3C6 is in a complex with H4C11 (IntAct/CORUM) [PMID 12786946, 14681455, 14718166, 15607978, 21812398, 22407294 and 2 more]; H4C12 (IntAct/CORUM) [PMID 12786946, 14681455, 14718166, 15607978, 21812398, 22407294 and 2 more]; H4C13 (IntAct/CORUM) [PMID 12786946, 14681455, 14718166, 15607978, 21812398, 22407294 and 2 more]; H4C14 (IntAct/CORUM) [PMID 12786946, 14681455, 14718166, 15607978, 21812398, 22407294 and 2 more]; H4C15 (IntAct/CORUM) [PMID 12786946, 14681455, 14718166, 15607978, 21812398, 22407294 and 2 more]; H4C16 (IntAct/CORUM) [PMID 12786946, 14681455, 14718166, 15607978, 21812398, 22407294 and 2 more]; H4C2 (IntAct/CORUM) [PMID 12786946, 14681455, 14718166, 15607978, 21812398, 22407294 and 2 more]; H4C3 (IntAct/CORUM) [PMID 12786946, 14681455, 14718166, 15607978, 21812398, 22407294 and 2 more]; H4C4 (IntAct/CORUM) [PMID 12786946, 14681455, 14718166, 15607978, 21812398, 22407294 and 2 more]; H4C5 (IntAct/CORUM) [PMID 12786946, 14681455, 14718166, 15607978, 21812398, 22407294 and 2 more]; H4C6 (IntAct/CORUM) [PMID 12786946, 14681455, 14718166, 15607978, 21812398, 22407294 and 2 more]; H4C8 (IntAct/CORUM) [PMID 12786946, 14681455, 14718166, 15607978, 21812398, 22407294 and 2 more]; H4C9 (IntAct/CORUM) [PMID 12786946, 14681455, 14718166, 15607978, 21812398, 22407294 and 2 more]; HAT1 (CORUM) [PMID 14718166]; HDAC1 (CORUM) [PMID 17620012]; HDAC3 (CORUM) [PMID 17620012]; HES1 (CORUM) [PMID 15607978]; HIRA (CORUM) [PMID 15664198]; HNRNPU (CORUM) [PMID 17620012]; IPO4 (CORUM) [PMID 14718166, 22407294]; KAT2B (CORUM) [PMID 15607978]; LMNA (CORUM) [PMID 17620012]; LMNB1 (CORUM) [PMID 17620012]; LMO7 (CORUM) [PMID 17620012]; MCM2 (CORUM) [PMID 17620012, 26186914].
H3C6 is in a complex with MCM4 (CORUM) [PMID 17620012]; MCM6 (CORUM) [PMID 17620012]; MED4 (CORUM) [PMID 17620012]; NASP (CORUM) [PMID 14718166, 15664198]; NMI (CORUM) [PMID 17620012]; NONO (CORUM) [PMID 15607978]; PARP1 (CORUM) [PMID 15607978]; POLR2A (CORUM) [PMID 15607978]; RB1 (CORUM) [PMID 17620012]; RBBP4 (CORUM) [PMID 14718166]; RBL1 (CORUM) [PMID 17620012]; RBL2 (CORUM) [PMID 17620012]; RCOR1 (CORUM) [PMID 17620012]; SAP130 (CORUM) [PMID 17620012]; SAP18 (CORUM) [PMID 17620012]; SMARCB1 (CORUM) [PMID 17620012]; SMARCC1 (CORUM) [PMID 17620012]; SMARCC2 (CORUM) [PMID 17620012]; SPTAN1 (CORUM) [PMID 17620012]; SRC (CORUM) [PMID 15607978]; SRSF1 (CORUM) [PMID 26186914]; ST13 (CORUM) [PMID 15664198]; TBL1XR1 (CORUM) [PMID 17620012]; TBL1Y (CORUM) [PMID 17620012]; TLE1 (CORUM) [PMID 9334241].
H3C6 is in a complex with TRIM28 (CORUM) [PMID 17620012].